# post-spliceosomal complex

Organism: Rattus norvegicus
Source: Gene Ontology annotations
Aspect: cellular component
Evidence codes: IBA biological aspect of ancestor; IEA electronic annotation; ISO sequence orthology

A spliceosomal complex that is formed following the second splicing event and contains the spliced product, the excised intron, and three snRNPs, including U5.

Genes annotated directly (1):
- Isy1 (ISY1 spliceosome associated protein): part of, IBA

Genes annotated directly: part of, ISO (23):
- Snrpe (small nuclear ribonucleoprotein polypeptide E)
- Ppil1 (peptidylprolyl isomerase like 1)
- Cdc40 (cell division cycle 40)
- Aqr (aquarius intron-binding spliceosomal factor)
- Snrpepl2 (small nuclear ribonucleoprotein polypeptide E like 2)
- Cwc15 (CWC15 spliceosome-associated protein)
- Cdc5l (cell division cycle 5-like)
- Crnkl1 (crooked neck pre-mRNA splicing factor 1)
- Prpf19 (pre-mRNA processing factor 19)
- Snrpd2 (small nuclear ribonucleoprotein D2 polypeptide)
- Snw1 (SNW domain containing 1)
- Cwc22 (CWC22 spliceosome associated protein)
- Plrg1 (pleiotropic regulator 1)
- Snrpb2 (small nuclear ribonucleoprotein polypeptide B2)
- Snrpg (small nuclear ribonucleoprotein polypeptide G)
- Snrpd3 (small nuclear ribonucleoprotein D3 polypeptide)
- Magoh (mago homolog, exon junction complex subunit)
- Ppie (peptidylprolyl isomerase E)
- Snrpgl1 (small nuclear ribonucleoprotein polypeptide G like 1)
- Casc3 (CASC3 exon junction complex subunit)
- Snrpa1 (small nuclear ribonucleoprotein polypeptide A')
- Snrpd1 (small nuclear ribonucleoprotein D1 polypeptide)
- Srrm2 (serine/arginine repetitive matrix 2)

Genes annotated directly: part of, IEA; ISO (16):
Bcas2, Eif4a3, Syf2, Eftud2, Snrnp200, Rbm22, Snrpf, Bud31, Prkrip1, Slu7, Xab2, Prpf8, Dhx8, Snrnp40, Rbm8a, Snrpb

Further genes annotated to more specific terms (1):
- Prpf18 (pre-mRNA processing factor 18)

Identifier: GO:0071020
Parent terms: is a spliceosomal complex
Child terms with annotated genes: U2-type post-spliceosomal complex (1)
